positive regulation of cell differentiation
Homo sapiens, miEAA, miRPathDB GO Biological process mature

microRNAs (80):
hsa-let-7a-3p hsa-let-7b-3p hsa-miR-1-3p hsa-miR-101-3p hsa-miR-1179 hsa-miR-1181 hsa-miR-124-3p hsa-miR-125a-5p hsa-miR-125b-5p hsa-miR-126-3p hsa-miR-128-1-5p hsa-miR-128-2-5p hsa-miR-128-3p hsa-miR-133b hsa-miR-135a-5p hsa-miR-135b-5p hsa-miR-138-5p hsa-miR-140-5p hsa-miR-144-3p hsa-miR-145-5p hsa-miR-146a-5p hsa-miR-1471 hsa-miR-153-3p hsa-miR-155-5p hsa-miR-181a-5p
hsa-miR-182-5p hsa-miR-18a-5p hsa-miR-199a-3p hsa-miR-199a-5p hsa-miR-19a-3p hsa-miR-200a-3p hsa-miR-200a-5p hsa-miR-200b-3p hsa-miR-200b-5p hsa-miR-200c-3p hsa-miR-203a-3p hsa-miR-204-5p hsa-miR-205-5p hsa-miR-206 hsa-miR-21-5p hsa-miR-214-3p hsa-miR-218-5p hsa-miR-22-3p hsa-miR-221-3p hsa-miR-223-3p hsa-miR-224-5p hsa-miR-23a-3p hsa-miR-23b-3p hsa-miR-26a-5p hsa-miR-27a-3p
hsa-miR-29a-3p hsa-miR-29b-1-5p hsa-miR-29b-3p hsa-miR-29c-3p hsa-miR-30a-3p hsa-miR-31-5p hsa-miR-329-3p hsa-miR-339-3p hsa-miR-33b-5p hsa-miR-34a-3p hsa-miR-34a-5p hsa-miR-34c-5p hsa-miR-381-3p hsa-miR-422a hsa-miR-429 hsa-miR-448 hsa-miR-451a hsa-miR-4666a-3p hsa-miR-4693-5p hsa-miR-4799-5p hsa-miR-4800-3p hsa-miR-490-5p hsa-miR-503-3p hsa-miR-518c-3p hsa-miR-574-3p
hsa-miR-604 hsa-miR-8485 hsa-miR-9-5p hsa-miR-96-5p hsa-miR-98-3p
